# cellular response to superoxide

Organism: Macaca mulatta
Source: Gene Ontology annotations
Aspect: biological process
Evidence codes: IBA biological aspect of ancestor; IEA electronic annotation

Any process that results in a change in state or activity of a cell (in terms of movement, secretion, enzyme production, gene expression, etc.) as a result of a superoxide stimulus. Superoxide is the anion, oxygen-, formed by addition of one electron to dioxygen (O2) or any compound containing the superoxide anion.

Genes annotated directly (1):
- ADPRS (ADP-ribosylserine hydrolase): involved in, IEA; IBA

Further genes annotated to more specific terms (14):
- A0A5F8AKU6
- APOA4 (apolipoprotein A4)
- CCS (copper chaperone for superoxide dismutase)
- CYGB (cytoglobin)
- MB (myoglobin)
- MT3 (metallothionein 3)
- NOS3 (nitric oxide synthase 3)
- NQO1 (NAD(P)H quinone dehydrogenase 1)
- PARK7 (Parkinsonism associated deglycase)
- PRDX1 (peroxiredoxin 1)
- PRDX2 (peroxiredoxin 2)
- SOD1 (superoxide dismutase 1)
- SOD2 (superoxide dismutase 2)
- SOD3 (superoxide dismutase 3)

Identifier: GO:0071451
Parent terms: is a response to superoxide; is a cellular response to oxygen radical
Child terms with annotated genes: removal of superoxide radicals (14)
